Organism: Homo sapiens
Source: miEAA, GO Annotations indirect mature

microRNAs (158):
hsa-miR-499b-3p, hsa-miR-18a-5p, hsa-miR-499a-3p, hsa-miR-192-5p, hsa-miR-103a-3p, hsa-miR-19a-3p, hsa-miR-21-5p, hsa-miR-520h, hsa-miR-522-5p, hsa-miR-183-5p, hsa-miR-3177-5p, hsa-miR-92a-1-5p, hsa-miR-23a-3p, hsa-miR-4733-3p, hsa-miR-518f-5p, hsa-miR-17-5p, hsa-miR-6165, hsa-miR-562, hsa-miR-19b-3p, hsa-miR-4463, hsa-miR-135a-5p, hsa-miR-27a-3p, hsa-miR-4753-5p, hsa-miR-338-5p, hsa-miR-106b-3p,
hsa-miR-4753-3p, hsa-miR-15b-5p, hsa-miR-20a-5p, hsa-miR-106b-5p, hsa-miR-1271-5p, hsa-miR-520g-5p, hsa-miR-1266-5p, hsa-miR-941, hsa-miR-4708-3p, hsa-miR-3925-5p, hsa-miR-20b-5p, hsa-miR-98-5p, hsa-miR-4722-5p, hsa-miR-6809-3p, hsa-miR-504-5p, hsa-miR-146a-5p, hsa-miR-935, hsa-miR-670-3p, hsa-miR-200c-3p, hsa-let-7c-3p, hsa-miR-526a-5p, hsa-miR-6792-3p, hsa-miR-4518, hsa-miR-375-3p, hsa-miR-6715a-3p,
hsa-miR-4277, hsa-miR-34c-5p, hsa-miR-5193, hsa-miR-3922-5p, hsa-miR-5004-3p, hsa-miR-873-5p, hsa-miR-6802-3p, hsa-miR-1238-3p, hsa-miR-4282, hsa-miR-320a-3p, hsa-miR-593-5p, hsa-miR-106a-5p, hsa-miR-320c, hsa-miR-520c-5p, hsa-miR-124-3p, hsa-miR-584-3p, hsa-miR-3918, hsa-miR-520g-3p, hsa-miR-196b-5p, hsa-miR-215-3p, hsa-miR-4687-5p, hsa-miR-223-3p, hsa-miR-942-5p, hsa-miR-766-5p, hsa-miR-26b-5p,
hsa-miR-7-5p, hsa-miR-4791, hsa-miR-130b-5p, hsa-miR-186-3p, hsa-miR-526b-3p, hsa-miR-324-5p, hsa-miR-96-5p, hsa-miR-660-3p, hsa-miR-3609, hsa-miR-339-3p, hsa-miR-6895-5p, hsa-miR-34a-5p, hsa-miR-92a-2-5p, hsa-miR-3127-5p, hsa-miR-132-5p, hsa-miR-27b-3p, hsa-miR-6749-3p, hsa-miR-4645-5p, hsa-miR-203a-3p, hsa-miR-182-5p, hsa-miR-518d-5p, hsa-miR-335-5p, hsa-miR-135b-5p, hsa-miR-6837-5p, hsa-miR-222-3p,
hsa-miR-186-5p, hsa-miR-4640-5p, hsa-miR-376a-3p, hsa-miR-93-5p, hsa-miR-4685-5p, hsa-miR-1911-3p, hsa-miR-517-5p, hsa-miR-9-3p, hsa-miR-519c-5p, hsa-miR-6753-5p, hsa-miR-3973, hsa-miR-556-5p, hsa-miR-5000-5p, hsa-miR-4640-3p, hsa-miR-8087, hsa-miR-208a-5p, hsa-miR-210-3p, hsa-miR-1261, hsa-miR-4673, hsa-miR-6783-5p, hsa-miR-133b, hsa-miR-107, hsa-miR-4733-5p, hsa-miR-154-5p, hsa-miR-3140-3p,
hsa-miR-4517, hsa-miR-4468, hsa-miR-523-5p, hsa-miR-153-3p, hsa-miR-4514, hsa-miR-208b-5p, hsa-miR-3123, hsa-miR-370-3p, hsa-miR-6879-3p, hsa-miR-4691-5p, hsa-miR-519b-5p, hsa-miR-486-5p, hsa-miR-132-3p, hsa-miR-4796-3p, hsa-miR-34b-5p, hsa-miR-519a-5p, hsa-miR-3201, hsa-miR-15a-5p, hsa-miR-1253, hsa-miR-4726-5p, hsa-miR-196a-5p, hsa-miR-1251-5p, hsa-miR-519d-3p, hsa-miR-9-5p, hsa-miR-627-3p,
hsa-miR-199a-5p, hsa-miR-548ah-5p, hsa-miR-34c-3p, hsa-miR-6826-5p, hsa-miR-451b, hsa-miR-518e-5p, hsa-miR-4692, hsa-miR-194-5p

microRNA set: cellular response to hyperoxia (GO:0071455)
